Organism: Caenorhabditis elegans
Source: Gene Ontology annotations
Aspect: biological process
Evidence codes: IEA electronic annotation

Genes annotated directly (2):
- pst-1 (Adenosine 3'-phospho 5'-phosphosulfate transporter 1): involved in, IEA
- pst-2 (Adenosine 3'-phospho 5'-phosphosulfate transporter 2): involved in, IEA

GO term: 3'-phospho-5'-adenylyl sulfate transmembrane transport
The process in which 3'-phospho-5'-adenylyl sulfate is transported across a membrane.
Identifier: GO:1902559
Synonyms: 3'-phosphoadenosine 5'-phosphosulfate transmembrane transport
Parent terms: is a 3'-phosphoadenosine 5'-phosphosulfate transport; is a purine-containing compound transmembrane transport; is a nucleotide transmembrane transport
